Organism: Sus scrofa
Source: Gene Ontology annotations
Aspect: molecular function
Evidence codes: IBA biological aspect of ancestor; IEA electronic annotation

Genes annotated directly (3):
- SIRT4 (sirtuin 4): enables, IBA
- MIER2 (MIER family member 2): contributes to, IEA
- MIER1 (MIER1 transcriptional regulator): contributes to, IEA

Genes annotated directly: enables, IEA; IBA (6):
- HDAC2
- HDAC9
- HDAC11
- HDAC4
- HDAC3
- HDAC1

Genes annotated directly: enables, IEA (8):
HDAC8, HDAC7, SIRT1, HDAC10, MTA2, HDAC6, HDAC5, SIRT2

Further genes annotated to more specific terms (4):
SIRT5, SIRT6, SIRT7, SIRT3

GO term: histone deacetylase activity
Removal of an acetyl group from a lysine residue in a histone.
Identifier: GO:0004407
Synonyms: histone deacetylase activity (NAD-independent)
Parent terms: is a protein lysine deacetylase activity; is a histone modifying activity
Child terms with annotated genes: histone deacetylase activity, NAD-dependent (5); histone H3K deacetylase activity (2); histone H4K deacetylase activity (2); histone deacetylase activity, hydrolytic mechanism (9)
